PMC3637641-1465-9921-14-38-S1.xls-DOWN-REGULATED-Down-CF
Homo sapiens, Enrichr library Rummagene signatures

Study: PMC3637641
Set type: gene sets mined from supplementary tables of open-access papers
Resource: https://rummagene.com/

Labelled down (176):
ABCC6, ABHD14A, ACSBG1, ADCY10, AK7, ANKFN1, ANKUB1, APOBEC4, APOD, ARMC2, ARMC3, ATP6V0A4, B9D1, BAG2, BBOX1, CABCOCO1, CAP2, CC2D2A, CCDC74A, CCDC74B, CCDC78, CCDC81, CCNA1, CD164L2, CD19,
CD80, CDHR4, CEL, CERKL, CES1, CES1P1, CFAP161, CFAP251, CFAP43, CFAP45, CHST5, CHST6, CIBAR2, CKB, CLDN3, CLGN, CLXN, CNTN3, COL28A1, CRIP1, CRISP2, CRISPLD1, CYB561A3, CYP24A1, DCLK1,
DDX3Y, DMKN, DNAAF1, DNAAF4, DNAAF6, DNAH12, DNAH6, DNAH9, DNAI1, DNAI2, DNALI1, DNER, DNPH1, DYNLRB2, ECRG4, EML1, ENKUR, ENO2, EPB41L3, EPDR1, EPHX1, FABP6, FAM13C, FBXO15, FDXR,
FHL1, FILIP1, FKBP6, FOXN3, FTO, GIPC2, GON7, GPR162, GPX3, GSTT1, HLA-DQA1, HLA-DQA2, HOXB2, HSPBP1, HYDIN, IGFBP2, KLHL13, LDLRAD1, LMNTD1, LRRC45, LRRC46, LRRC73, MAOB, MKX, MNS1,
MORN2, MSH5, MYLK, NAT14, NELL2, NUDT14, ODAD4, OSBPL6, P4HA2, PACRG, PEX6, PIERCE1, PIH1D2, PLK3, PLTP, PPIL6, PPOX, PPP1R36, PPP1R42, PROS1, PRUNE2, PRXL2C, PTGFR, PTRH1, RABL2A,
RABL2B, RBP1, RCAN3, REC8, REEP1, REPS1, RETREG1, RFX2, ROPN1L, RPS4X, RSPH14, RSPH9, SAA1, SAA2, SAA4, SCGB1A1, SEC14L3, SIGIRR, SLC13A3, SMPD2, SPAG6, SPAG8, SPATA17, SPATA4, SPEF1,
SPSB2, SRGAP3, STARD9, STOML3, STOX1, SULT1A1, SULT1A2, SULT1A3, SULT1A4, TAGLN3, TEKT1, TEKT2, TIMP4, TIPE1, TMC3, TMEM213, TMEM232, TPPP3, TSNAXIP1, TTC29, TTC7B, TTLL10, UBXN11, WDR54, ZMYND10,
ZMYND12
